microRNA set: Zfp711
Species: Mus musculus
Database: miEAA, miRTarBase mature

microRNAs (6):
mmu-miR-30a-5p, mmu-miR-30b-5p, mmu-miR-30c-5p, mmu-miR-30d-5p, mmu-miR-30e-5p, mmu-miR-384-5p
